Gene set: Ileus
Species: Homo sapiens
Database: Harmonizome dataset DisGeNET Gene-Disease Associations
Link: https://www.disgenet.org/browser/0/1/0/C1258215
Set type: disease
Association: gene-disease associations curated from genetic association studies
Measurement: genetic association by data aggregation from genome-wide association and other genetic association studies

Genes (20):
CRH, TWIST1, CXCL1, SST, FOXP3, MMP9, EWSR1, WT1, SOX10, HMOX1, CAVIN1, SLC6A8, EFEMP2, HRAS, ERAS, TAPBP, IL6, NID1, GPS2, FBLN5
